Factor: YY1 (YY1 transcription factor)
Species: Homo sapiens
Database: ChIP-Atlas target genes
Method: ChIP-seq peaks within 1 kb of the transcription start site, averaged over public experiments; at most 1,000 genes are listed

Genes ranked by mean peak score (1000):
METTL3, CCDC174, TOR1A, ZNF484, USP31, CDK5RAP2, CCDC124, LEMD2, PRKCSH, ODAD3, TOMM40L, CXXC1, ZNF649, XPO6, SZRD1, VPS35L, ZNF350, TXNDC15, ZNF585A, STRIP1, PTBP1, SCYL3, PRR14, UQCRH, LRRC41,
GHITM, TBL3, CRADD, NOP53, SLX4IP, C1orf174, TPGS1, PREPL, CAMKMT, ECH1, TTLL11, C7orf25, SHLD1, DAXX, UBA52, ZNF615, SLMAP, NARS1, KAT7, RAB7A, NDUFS2, KIF15, KIAA1143, CPEB4, NAPEPLD,
FARSA, ZNF747, DYNC2I2, TM9SF4, DPAGT1, RPL12, LRSAM1, RACGAP1, FEM1A, NDUFB5, MRPL47, PAGR1, CCDC167, HACD2, PCIF1, RPA2, NUP35, PSMB5, NR3C1, S100A13, CHTOP, IMP4, VMA22, FBXO38, SLC68A1,
CUEDC2, KNSTRN, ZBED5, DEDD, NELFA, CARD8, PLA2G6, RCAN1, UFD1, CDC45, RPL13A, STAMBP, SH3BP5L, TMED10, SLC25A44, BROX, AIDA, GPR137, ZFP37, CRELD2, ALG12, NCDN, KIAA0319L, AP2B1, KATNB1,
CLN3, ZBTB11, NR1H3, ACP2, TTC16, PTRH1, CSTF2T, SASS6, CEP350, TSSK6, NDUFA13, THAP1, TTC31, CCDC142, EIF4G2, KNL1, UTP20, NUDCD3, TMEM91, B9D2, CNNM2, ZBTB17, UFC1, BAX, DARS2,
CENPL, SPHK2, MRPL52, EXOSC2, WDR46, PFDN6, BLOC1S5, IPPK, CAMLG, AIP, SDF4, B3GALT6, FAM193B, TBC1D17, AKT1S1, SIRT2, NFKBIB, TRA2B, MIGA1, TMEM101, TCP11L1, PLPBP, THAP4, ATG4B, ZC3H11A,
SLC39A7, RXRB, ZNF613, MORF4L1, TOPORS, TZMP1, ZNF764, MORN4, RRM1, ZFC3H1, THAP2, RAB6A, PRPSAP1, WDR7, TMEM131, PSMC5, FTSJ3, C12orf43, ZNF524, FIZ1, WBP1L, MRPS15, CATSPERG, TANGO6, RACK1,
PHB2, GATB, USF1, ZNF614, MAP1LC3B, FBXO31, RPS11, PTMA, MED25, TYW2, CDIN1, POLR3D, KPTN, IPO8, HNRNPUL1, UBE2G1, QTRT1, SUMF1, SFSWAP, ZNF688, ZC3H6, PSMB4, RPS27, CLK1, TAF5,
MPC2, DCAF6, ZC3HC1, MANF, WDR18, DEPTOR, COQ9, CIAPIN1, TMEM217, TBC1D22B, EHD3, CAPN14, HIPK1, CRK, KNTC1, TRMT1, MFN1, PNISR, EIF2D, NAGPA, RTN4IP1, QRSL1, TOR1B, GPATCH3, LARS2,
MFF, PEF1, OSBPL11, WRAP53, TP53, HDAC4, USE1, ZNF143, PSMD8, TTC17, GALC, FBXL19, PIK3C3, TMEM94, TM2D1, SEPTIN7, FAM162A, MIX23, STX10, IER2, SETDB2, CAB39L, RBM19, TYW3, CRYZ,
ZNF785, INO80B, SUPT5H, GTF3C6, TMEM17, ERAL1, CHFR, FBXL18, SLC17A5, PTRHD1, CENPO, NDC80, METTL4, HSPBP1, UBE3B, AFTPH, RPF2, ZNF274, MCMBP, ATF7IP, MED24, ATP5MF-PTCD1, ATP5MF, OXSR1, ZBTB40,
CSTF1, AURKA, PREB, MRPS11, MRPL46, RPS6KB2, GBA1, PTCD2, MRPS27, ANGEL2, GIT2, PPP1R21, SLC25A26, YWHAE, COMMD9, VPS16, PCED1A, PTPA, CRAT, TXNL4B, DHX38, TSC1, GFI1B, PEX19, ZNF25,
ZNF830, CCT6B, TAF6, CNPY4, ZNF432, NACA, KHDC4, SRSF3, SEPTIN2, HDLBP, RPUSD4, SIRAL1, ATP13A1, ACTR8, GART, OXA1L, UBE2M, MRPS35, CCDC43, ZNF207, ZNHIT1, PLOD3, WIPF2, ELOB, FDX2,
TIMM22, RPTOR, USP21, RPAP1, MRPL36, THAP3, B4GALT3, MCM10, HEXIM2, SHOC2, BBIP1, HNRNPD, PPP1R12B, FUZ, AP1G1, ZNF507, ATG14, SLC39A9, ERH, SARS2, MRPS12, SREK1, PEX7, SMYD5, SMG5,
EPC1, TAF8, MPDU1, LOC100996842, TTC27, MRPL45, STK40, ZNF585B, FAM204A, ATE1, SRRM2, RBM48, PEX1, SPNS1, CIRBP, CCDC90B, METTL16, TEPSIN, NDUFAF8, SEC23B, COX10, SNRNP35, CCDC86, LUC7L3, PNPT1,
LRRC37A3, GOPC, RCC1L, PFDN1, MMADHC, SRCAP, LOC730183, NKIRAS2, DNAJC7, MCM5, PICK1, CHCHD5, ZNF326, SNX5, MGME1, ALG1, SCFD1, RBM12, CPNE1, NDUFS4, NDUFA9, AKAP3, SRP9, IDH3B, RRP15,
MRM3, GLOD4, PPWD1, CENPK, THBS4, MTX3, TBC1D14, UBN2, NMT1, DCAKD, UQCC2, RNF40, CFAP119, RBM8A, LRRC8A, KYAT1, DMAC2, RNF26, PHF5A, ACO2, MARK3, ZNF268, GPATCH4, DUSP12, COG1,
NARF, CLPB, DDX47, MICU2, RPRD2, MRPS10, MTO1, ZCCHC4, ECSIT, RPGRIP1L, FTO, ILF3, NFE2L1, CCDC59, ISCU, PISD, RIF1, PNPLA6, XRRA1, SPCS2, NDUFB1, CPSF2, VPS11, PDE4DIP, TRUB2,
COQ4, GID4, ATPAF2, WARS2, HBS1L, SETD3, CCNK, MRPL1, MRPS28, ADK, ACTR3, PPP1R8, EIF4A1, CDKAL1, EEF1AKMT4-ECE2, EEF1AKMT4, ALG3, GDF5, CEP250, SART3, DOHH, UBE2L3, BNIP1, SLC35A4, APBB3,
COQ5, PRORP, PPP2R3C, NAA60, ANKRD13A, HNRNPM, HOOK2, ACTR3B, ALG8, CSDE1, SNX13, PCBP1, ANAPC10, ABCE1, TOMM22, MTX1, SECISBP2L, PMPCA, ENTR1, KDM3A, PGBD4, EMC7, PPP1R15B, TMEM126A, TOP3A,
SMCR8, N4BP2L2, URM1, GOSR1, WDR48, SCN11A, EXD2, GADD45GIP1, WDR53, FBXO45, SLC71A1, GRWD1, CCDC117, TTC1, MRPS14, BRIX1, CPPED1, MYDGF, TCTN2, OAZ3, MRPL9, RBM15, SEC24C, SNRPF, ZNF586,
SOCS5, ZNF260, RABL3, GTF2E1, SPEF1, IWS1, LMTK2, DNAJC11, MRPS30, ING4, EIF3E, PDSS2, MAP2K5, RBM25, MRPS24, PNRC2, FHIT, TAB1, RAB1A, PUM1, DRC9, DHPS, SFPQ, SMDT1, RPL35A,
IMMP1L, ELP4, VCPKMT, ZNF2, TIMM50, ETAA1, RANBP6, ATXN7L2, SRSF5, DESI2, SERP1, EIF2A, MED18, PRPF38A, ORC1, POLR2M, ENSA, PHF12, YARS2, VPS50, HEPACAM2, EXOC7, TOR1AIP1, BAD, PTCD3,
POLR1A, SAMM50, SERBP1, ATP5MC2, ARNT, MTF2, DCTN4, WDR77, ATP5PB, ZFYVE26, NSRP1, HMGCL, CTNNB1, GPN1, CCDC121, VPS52, RPS18, PSMB7, AP3S1, MED28, SPAG7, U2SURP, CSTF3, UBXN11, VAC14,
ATP5F1A, ZNF606, UBIAD1, GOLPH3, UROD, HECTD3, INTS8, RAB14, GSN, NRF1, SBNO2, SMIM30, DDX17, PPP4R3A, RPL23A, TIA1, ARFGEF2, NOM1, SMC3, MRPL42, ZNF574, ZNF740, CSAD, GANAB, SDCBP2,
TIMM44, PABPN1, GABPB2, LEMD3, SEC62, EIF3F, RNF169, SFT2D3, MRPL44, ST7L, CAPZA1, KLHL11, MRPL19, NSFL1C, GABPA, ATP5PF, MKLN1, RAB3GAP1, NECAP1, RCE1, HIRIP3, METTL23, JMJD6, PPT1, PPRC1,
KPNA5, REXO1, GET3, ZNF561, IKZF5, ACADSB, CIPC, PRMT5, PRPF38B, LONP1, CATSPERD, H2BC4, H2AC6, PRRC2A, TJAP1, METTL2B, BCL2L13, SRSF2, MFSD11, SF3A1, CCDC157, BABAM1, LYRM4, FARS2, ZNF8,
OAZ1, AFG1L, EXOC4, GPR107, EIF2B5, FBXO21, TAF3, NFYC, DIABLO, MRPS9, ANAPC7, ARMC5, NDUFC1, NAA15, NOL11, OARD1, NFYA, TRAPPC2L, GALNS, NFU1, CSNK1A1, PSMA2, MRPL32, YY1, USP40,
OTUB1, IST1, CDC23, KRR1, SF3B1, EMSY, ZMAT2, DDX5, ABRAXAS2, PRRC2C, CWC22, ZNF518A, HCFC2, GLT8D2, RLF, NDUFS7, MRTO4, EMC1, ZNF121, NUP188, DOLK, VIRMA, SDHC, RBM5, QRICH1,
CEP43, ZNF300, MED1, MTREX, DHX29, SLTM, USP54, NCOA5, TIAL1, PSMB6, DBT, GTF2A1, NPM1, COX8A, MRPL20, OSBPL9, MRPL3, CACYBP, RPS15A, CSNK2A1, METTL2A, ATP6V0C, PFDN4, SUGT1, SDHB,
FASTKD2, GLG1, NGDN, ZNF624, RPAIN, NUP88, EIF3B, SREK1IP1, CWC27, RBM23, IPO11, N4BP1, TRIP12, FBXO36, KPNA6, SRSF1, PYM1, TMEM138, CYB561A3, ZHX1-C8orf76, ZHX1, FIG4, AK9, MAP3K4, OVCA2,
MFN2, ZCCHC3, LMAN1, CRBN, CNOT3, PCCB, MYSM1, SPG11, ATXN10, PDHX, APIP, TRIP11, GFER, FAF2, PIGV, IPO9, SLIRP, ALKBH1, USP15, RAVER1, AP5S1, NR2C2, WDR43, C2CD5, NOLC1,
MLH1, EPM2AIP1, TRA2A, WASHC4, WASF2, TSR3, GNPTG, EXOSC10, SRP68, SMPD4, MZT2B, IBA57, RANBP3, ARID4A, TARDBP, LRIF1, FASTK, NUP205, OSCAR, NDUFA3, CCDC71, LMF1, TRUB1, USP47, GON4L,
UBAP1, PELP1, HNRNPC, APC, PPP1R7, PASK, PCF11, SUGP1, MAU2, PCNP, ZZEF1, CYB5D2, UBE2J2, PRKAR1B, ERI3, CNOT2, BSDC1, MBD2, RPL34, UBAP2L, LTAP1, RBX1, ATP5MC1, TM2D3, RNF220,
RBM4, TCERG1, ZDHHC17, FXR1, VMA12, POLDIP2, RPL11, PMPCB, ESD, SPATA4, LATS1, COG2, MESD, RAD23A, ATF1, TAX1BP3, EMC6, MAML1, DNAJA3, NDUFS1, EEF1B2, ARF1, RPRD1A, HTRA2, EIF1B,
WBP11, C12orf60, EEF1E1, UMPS, UHMK1, AP3D1, MED13, ZCCHC10, MRPL22, WDR82, ZNF784, ZC3H4, ARFGAP2, PRPF8, PEX14, SF3B3, COG4, MKS1, COPS6, ATL2, PRCC, ZNF230, DRC8, USP1, ACIN1,
TBC1D15, RAB30, L3MBTL2, GTF3C2, MRPL35, ANAPC1, RAF1, BBS1, TVP23B, MIR3667HG, TNRC6B, EIF4B, WDR90, IP6K2, TAS1R1, NOL9, UQCRC1, MRPL37, CYB5R5, PAK4, DCAF8, LIN7C, DDX23, RNF114, CELF1,
ZNF317, RNF19B, MRPL2, KLC4, KAT6A, EIF3H, PPP2R1A, ERCC6L2, CASD1, LIN9, UBE4B, DDX6, CCDC186, COIL, DDX39B, TPGS2, LYPLA2, CRKL, MRPS7, GGA3, TMEM242, THAP6, DNAJC30, BUD23, SYNRG,
CIAO3, CWF19L2, NDUFS3, KBTBD4, MED4, CLK4, WDR33, HNRNPA3, WDR74, RSBN1L, DIDO1, PSMC3, GID8, HPS5, GTF2H1, WSB1, CEP20, MED6, TMX2, MED19, SSU72, INTS9, HMBOX1, MRFAP1, HNRNPA1,
CBX5, PPP1CC, PPFIA4, GPBP1, RAD21, TAF7, NCSTN, COPA, BLTP3B, HSP90AA1, MSANTD2, C14orf119, KANSL2, LSM5, CNTRL, C5, PPP4R3B, NDUFAF6, NUP160, MORC3, DENND4A, TSNAXIP1, RANBP10, NCAPH2, LMF2
